microRNA set: ZSWIM6
Species: Homo sapiens
Database: miEAA, miRTarBase mature

microRNAs (36):
hsa-miR-1261, hsa-miR-26a-5p, hsa-miR-502-3p, hsa-miR-6069, hsa-miR-374a-5p, hsa-miR-4324, hsa-miR-6074, hsa-miR-3612, hsa-miR-345-3p, hsa-miR-297, hsa-miR-670-5p, hsa-miR-4251, hsa-miR-374b-5p, hsa-miR-4319, hsa-miR-567, hsa-miR-125b-5p, hsa-miR-580-3p, hsa-miR-324-3p, hsa-miR-650, hsa-miR-4732-3p, hsa-miR-125a-5p, hsa-miR-4645-3p, hsa-miR-3692-3p, hsa-miR-568, hsa-miR-18a-5p,
hsa-miR-1279, hsa-miR-4266, hsa-miR-4781-3p, hsa-miR-1180-3p, hsa-miR-605-5p, hsa-miR-155-5p, hsa-miR-4779, hsa-miR-645, hsa-miR-26b-5p, hsa-miR-3622a-5p, hsa-miR-4695-5p
